Gene set: Blepharophimosis-intellectual disability syndrome, MKB type ORPHA:293707
Species: Homo sapiens
Database: Enrichr library Orphanet Augmented 2021
Set type: genes associated with a disease
Resource: http://www.orphadata.org/

Genes (101):
- ACIN1 (apoptotic chromatin condensation inducer 1)
- ADAR (adenosine deaminase RNA specific)
- AMBRA1 (autophagy and beclin 1 regulator 1)
- ANAPC2 (anaphase promoting complex subunit 2)
- ARID1A (AT-rich interaction domain 1A)
- ATP13A1 (ATPase 13A1)
- ATXN2L (ataxin 2 like)
- BAG6 (BAG cochaperone 6)
- BAZ2A (bromodomain adjacent to zinc finger domain 2A)
- BCOR (BCL6 corepressor)
- BCORL1 (BCL6 corepressor like 1)
- CABIN1 (calcineurin binding protein 1)
- CIC (capicua transcriptional repressor)
- CICP14 (capicua transcriptional repressor pseudogene 14)
- CLASRP (CLK4 associating serine/arginine rich protein)
- CLK2 (CDC like kinase 2)
- CNOT3 (CCR4-NOT transcription complex subunit 3)
- CPSF1 (cleavage and polyadenylation specific factor 1)
- CPSF7 (cleavage and polyadenylation specific factor 7)
- CRAMP1 (cramped chromatin regulator 1)
- CREBBP (CREB binding lysine acetyltransferase)
- CRTC2 (CREB regulated transcription coactivator 2)
- CUL9 (cullin 9)
- DCAF15 (DDB1 and CUL4 associated factor 15)
- DENND4B (DENN domain containing 4B)
- DHX38 (DEAH-box helicase 38)
- DIDO1 (death inducer-obliterator 1)
- DUSP8P5 (dual specificity phosphatase 8 pseudogene 5)
- EDC4 (enhancer of mRNA decapping 4)
- EP300 (EP300 lysine acetyltransferase)
- EP400 (E1A binding protein p400)
- FAM193A (family with sequence similarity 193 member A)
- GBF1 (golgi brefeldin A resistant guanine nucleotide exchange factor 1)
- GGA3 (golgi associated, gamma adaptin ear containing, ARF binding protein 3)
- HCFC1 (host cell factor C1)
- HTT (huntingtin)
- INPPL1 (inositol polyphosphate phosphatase like 1)
- INTS1 (integrator complex subunit 1)
- KDM3B (lysine demethylase 3B)
- KDM5C (lysine demethylase 5C)
- KMT2B (lysine methyltransferase 2B)
- KMT2D (lysine methyltransferase 2D)
- LDB1 (LIM domain binding 1)
- LENG8 (leukocyte receptor cluster member 8)
- MAML1 (mastermind like transcriptional coactivator 1)
- MCM3AP (minichromosome maintenance complex component 3 associated protein)
- MED12 (mediator complex subunit 12)
- MED24 (mediator complex subunit 24)
- MED25 (mediator complex subunit 25)
- MRTFA (myocardin related transcription factor A)
- MTOR (mechanistic target of rapamycin kinase)
- MYO9B (myosin IXB)
- NBEAL2 (neurobeachin like 2)
- NDOR1 (NADPH dependent diflavin oxidoreductase 1)
- NDST2 (N-deacetylase and N-sulfotransferase 2)
- NEURL4 (neuralized E3 ubiquitin protein ligase 4)
- NUMA1 (nuclear mitotic apparatus protein 1)
- PCNX3 (pecanex 3)
- PHF12 (PHD finger protein 12)
- PHF8 (PHD finger protein 8)
- PI4KA (phosphatidylinositol 4-kinase alpha)
- PKD1P1 (polycystin 1, transient receptor potential channel interacting pseudogene 1)
- POLR2A (RNA polymerase II subunit A)
- POM121 (POM121 transmembrane nucleoporin)
- POM121C (POM121 transmembrane nucleoporin C)
- PRPF8 (pre-mRNA processing factor 8)
- PRR12 (proline rich 12)
- PRRC2A (proline rich coiled-coil 2A)
- PTPN23 (protein tyrosine phosphatase non-receptor type 23)
- RAVER1 (ribonucleoprotein, PTB binding 1)
- REXO1 (RNA exonuclease 1 homolog)
- RNF123 (ring finger protein 123)
- RPTOR (regulatory associated protein of MTOR complex 1)
- SCAF4 (SR-related CTD associated factor 4)
- SEC16A (SEC16 homolog A, endoplasmic reticulum export factor)
- SETD1A (SET domain containing 1A, histone lysine methyltransferase)
- SETD1B (SET domain containing 1B, histone lysine methyltransferase)
- SETDB1 (SET domain bifurcated histone lysine methyltransferase 1)
- SF3A1 (splicing factor 3a subunit 1)
- SNRNP200 (small nuclear ribonucleoprotein U5 subunit 200)
- SP1 (Sp1 transcription factor)
- SRCAP (Snf2 related CREBBP activator protein)
- SRRM2 (serine/arginine repetitive matrix 2)
- SUPT6H (SPT6 homolog, histone chaperone and transcription elongation factor)
- SYMPK (symplekin scaffold protein)
- TCF20 (transcription factor 20)
- TET3 (tet methylcytosine dioxygenase 3)
- TMEM94 (transmembrane protein 94)
- TOP3B (DNA topoisomerase III beta)
- TRRAP (transformation/transcription domain associated protein)
- TSC2 (TSC complex subunit 2)
- UBR4 (ubiquitin protein ligase E3 component n-recognin 4)
- XAB2 (XPA binding protein 2)
- ZMYM3 (zinc finger MYM-type containing 3)
- ZNF142 (zinc finger protein 142)
- ZNF335 (zinc finger protein 335)
- ZNF384 (zinc finger protein 384)
- ZNF592 (zinc finger protein 592)
- ZNF646 (zinc finger protein 646)
- ZNF865 (zinc finger protein 865)
- ZSWIM8 (zinc finger SWIM-type containing 8)
